microRNA set: CARD19
Species: Homo sapiens
Database: miEAA, miRTarBase mature

microRNAs (3):
- hsa-miR-16-5p
- hsa-miR-615-3p
- hsa-miR-9-5p
